Gene set: MP:0002919 enhanced paired-pulse facilitation
Species: Mus musculus
Database: Enrichr library MGI Mammalian Phenotype 2017
Set type: genes associated with a phenotype

Genes (26):
Stx1a, Syn1, Rab3gap1, Ptprd, Cspg5, Bace1, C3, Vamp2, Slc8a2, Chrd, Unc13c, Rims1, Ptn, Mapt, Foxp2, Spred1, Fgf22, Gdi1, Cacna1a, Ehmt1, Cyfip1, Snph, Syt2, Add2, Snap25,
Snap91
